# presynaptic cytoskeleton organization

Organism: Homo sapiens
Source: Gene Ontology annotations
Aspect: biological process
Evidence codes: IDA direct assay; IMP mutant phenotype

A process that is carried out at the cellular level which results in the assembly, arrangement of constituent parts, or disassembly of cytoskeletal structures and their associated proteins in the presynaptic cytoskeleton.

Genes annotated directly (1):
- CLASP2 (cytoplasmic linker associated protein 2): involved in, IDA (occurs in glutamatergic synapse; occurs in hippocampal formation) PMID:23035100; IMP (occurs in glutamatergic synapse; occurs in hippocampal formation) PMID:23035100

Further genes annotated to more specific terms (6):
CAP2 DAAM1 PCLO PFN2 PLS3 TLN2

Identifier: GO:0099187
Parent terms: is a cytoskeleton organization; part of presynapse organization
Child terms with annotated genes: presynaptic actin cytoskeleton organization (6)
